# mmu-miR-3059-5p

Organism: Mus musculus
Source: DIANA-TarBase v9

Targets supported by HITS-CLIP (5):
- Osgin2 (oxidative stress induced growth inhibitor family member 2)
- Gstp3 (glutathione S-transferase pi 3)
- Pgp (phosphoglycolate phosphatase)
- Pigm (phosphatidylinositol glycan anchor biosynthesis, class M)
- Zswim6 (zinc finger SWIM-type containing 6)
